ALX4 (Homo sapiens): relations recorded in curated interaction databases

ALX4 interacts with ALX1 (IntAct/HPRD) [PMID 9847249, 20211142]; CCL1 (IntAct) [PMID 33179750]; CEBPE (IntAct/BioGRID) [PMID 20211142]; EMX1 (IntAct/BioGRID) [PMID 20211142]; FHL2 (BioGRID) [PMID 33961781]; FOXA1 (IntAct/BioGRID) [PMID 25609649]; FOXA3 (IntAct/BioGRID) [PMID 20211142]; FOXE1 (IntAct/BioGRID) [PMID 25609649]; GATA4 (IntAct/BioGRID) [PMID 20211142]; HNRNPL (BioGRID) [PMID 28611215]; HOXA3 (IntAct/BioGRID) [PMID 20211142]; HOXB13 (IntAct/BioGRID) [PMID 20211142]; HOXB6 (IntAct/BioGRID) [PMID 20211142]; HOXD3 (IntAct/BioGRID) [PMID 20211142]; IQUB (IntAct/BioGRID) [PMID 32296183]; LEF1 (HPRD) [PMID 11696550]; PARVG (IntAct/BioGRID) [PMID 32296183]; PRKAB1 (BioGRID) [PMID 31900314]; RBPJ (IntAct/BioGRID) [PMID 25609649]; SOX10 (HPRD) [PMID 16582099]; SOX2 (IntAct/BioGRID) [PMID 20211142]; TLK2 (IntAct) [PMID 33323470].